Gene set: PMC6547541-13059 2019 1713 MOESM2 ESM.xlsx-PageRank UP-Unnamed 18
Species: Homo sapiens
Database: Enrichr library Rummagene signatures
Study: PMC6547541
Set type: gene sets mined from supplementary tables of open-access papers
Resource: https://rummagene.com/

Labelled up (112):
CCNQ, CIITA, CTDP1, DBP, DDR2, EAPP, EDNRB, ENG, F2R, FGF7, FOXP2, FOXP4, FZD8, HAND2, HAX1, HEY1, HLF, HLX, HSF2, HSPA5, HYAL2, INS, INSM1, KLF9, LARP1,
LDB2, LGALS9, LGALS9B, LGALS9C, MAP2K5, MAPK8IP1, MEF2C, MLXIPL, MTPAP, MYT1, NCK2, NDN, NDUFA13, NEUROD1, NGDN, NGF, NKX2-2, NOVA1, NPAS3, NPM1, NR0B1, NR6A1, NRARP, NUP93, OSR2,
PAX6, PCBP3, PF4, PF4V1, PHB2, PHF1, PHGDH, PIK3R2, POLR1C, POLR2I, POU2F3, PPP1CA, PRKACA, PRKD1, PRR16, PSMB5, PSMC2, PSME1, PTGIS, RAB26, RGMA, RIPPLY2, RORB, RPS6KA5, SERPINE2,
SLC38A3, SLIT3, SNAI2, SOX12, SRF, SSBP3, SSBP4, STK40, SUSD4, TAF9, TBL1X, TBL1Y, TCEAL1, TCF21, TCF7, TEAD3, THRSP, TLE2, TLR4, TMSB4X, TRIM6, TRIP6, TSHZ1, TSPYL2, TWIST1,
TXK, TXN, USP2, VGLL3, YBX1, ZCCHC12, ZCCHC18, ZFHX4, ZFP36L2, ZNF394, ZNF414, ZNF688
